# PAX6+ CHRFAM7A+ Layer 1 GABAergic Neuron CL0000617

Organism: Homo sapiens
Source: Enrichr library Azimuth Cell Types 2021
Set type: marker genes of a cell type
Resource: https://azimuth.hubmapconsortium.org/

Genes (10):
- CHRFAM7A (CHRNA7 (exons 5-10) and FAM7A (exons A-E) fusion)
- CNTNAP4 (contactin associated protein family member 4)
- CXCL14 (C-X-C motif chemokine ligand 14)
- FSTL5 (follistatin like 5)
- LIMCH1 (LIM and calponin homology domains 1)
- LINC01539 (long independently transcribed non-coding RNA 1539)
- NDNF (neuron derived neurotrophic factor)
- NR2F2-AS1 (NR2F2 antisense RNA 1)
- PAX6 (paired box 6)
- ZMAT4 (zinc finger matrin-type 4)
